GO term: negative regulation of B cell receptor signaling pathway
Species: Homo sapiens
Database: Gene Ontology annotations
Description: Any process that stops, prevents, or reduces the frequency, rate or extent of signaling pathways initiated by the cross-linking of an antigen receptor on a B cell.
Identifier: GO:0050859
Synonyms: down regulation of B cell receptor signaling pathway; down-regulation of B cell receptor signaling pathway; downregulation of B cell receptor signaling pathway; negative regulation of B cell receptor signalling pathway; negative regulation of B lymphocyte receptor signaling pathway; negative regulation of B lymphocyte receptor signalling pathway
Parent terms: is a regulation of B cell receptor signaling pathway; is a negative regulation of antigen receptor-mediated signaling pathway
Regulates: negatively regulates B cell receptor signaling pathway
Aspect: biological process
Evidence codes: IBA biological aspect of ancestor; IDA direct assay; IEA electronic annotation; IMP mutant phenotype; ISS sequence or structural similarity; TAS traceable author statement

Genes annotated directly (11):
- CD22 (CD22 molecule): involved in, TAS PMID:15240561; IMP PMID:24169826; IDA (occurs in peripheral blood mononuclear cell; part of B cell activation) PMID:26017478; IBA
- CD300A (CD300a molecule): involved in, IDA PMID:21482706
- CD5 (CD5 molecule): involved in, IDA PMID:1711157
- CD72 (CD72 molecule): involved in, IDA PMID:1711157; IDA PMID:35941532; IBA
- FCGR2B (Fc gamma receptor IIb): involved in, IMP PMID:24169826
- FCRL3 (Fc receptor like 3): involved in, IDA PMID:19843936
- GPS2 (G protein pathway suppressor 2): involved in, ISS; IEA
- LPXN (leupaxin): involved in, IDA PMID:17640867; IBA; IEA
- LYN (LYN proto-oncogene, Src family tyrosine kinase): involved in, IDA PMID:35941532
- MIR34A (microRNA 34a): involved in, IDA (part of DNA damage response) PMID:30111844
- PTPN6 (protein tyrosine phosphatase non-receptor type 6): involved in, IDA PMID:35941532
